Organism: Arabidopsis thaliana
Source: Gene Ontology annotations
Aspect: molecular function
Evidence codes: IDA direct assay; IEA electronic annotation; IMP mutant phenotype

Genes annotated directly (3):
- AT5G53770 (Nucleotidyltransferase family protein): enables, IMP PMID:26216451
- CNX5 (co-factor for nitrate, reductase and xanthine dehydrogenase 5): enables, IEA
- JAR1 (Auxin-responsive GH3 family protein): enables, IDA PMID:17291501

Further genes annotated to more specific terms (26):
ADG1, APL1, APL2, APL3, APL4, APS1, APS2, APS3, APS4, AT1G22660, AT1G29880, AT5G03430, AT5G08340, AT5G18200, AT5G23330, B73, COAD, FHIT, FMN/FHY, HINT4, MEE44, NMNAT, nPAP, PAPS1, PAPS2,
PAPS3

GO term: adenylyltransferase activity
Catalysis of the transfer of an adenylyl group to an acceptor.
Identifier: GO:0070566
Parent terms: is a nucleotidyltransferase activity
Child terms with annotated genes: nicotinamide-nucleotide adenylyltransferase activity (1); FMN adenylyltransferase activity (4); nicotinate-nucleotide adenylyltransferase activity (1); pantetheine-phosphate adenylyltransferase activity (1); sulfate adenylyltransferase activity (5); glucose-1-phosphate adenylyltransferase activity (6); ribose-5-phosphate adenylyltransferase activity (1); adenylylsulfate-ammonia adenylyltransferase activity (1); ATP:3'-cytidine-cytidine-tRNA adenylyltransferase activity (1); molybdopterin adenylyltransferase activity (1); molybdopterin-synthase adenylyltransferase activity (1); ATP:ATP adenylyltransferase activity (1); poly(A) RNA polymerase activity (6)
